PRAVASTATIN SODIUM
Homo sapiens, DSigDB

Evidence: approved drug, PubChem bioassay activity

Targets (1):
- HMGCR (3-hydroxy-3-methylglutaryl-CoA reductase)
